# endometrial serous adenocarcinoma

Organism: Saccharomyces cerevisiae S288C
Source: Alliance of Genome Resources disease annotations
Evidence codes: IMP mutant phenotype; ISS sequence or structural similarity

A uterine corpus cancer that is characterized histologically by papillae with fibrovascular cores, marked nuclear atypia, psammoma bodies and cilia.

Associated genes (1):
- POL2 (DNA polymerase epsilon catalytic subunit): implicated, IMP PMID:29352080; ISS based on POLE (Hsa) PMID:29352080

Identifier: DOID:5750
Synonyms: PAPILLARY CARCINOMA OF THE CORPUS UTERI; type 2 endometrial cancer; Type 2 endometrial carcinoma; Type II endometrial cancer; type II endometrial carcinoma; UPSC
Parent terms: is a endometrial adenocarcinoma; is a serous cystadenocarcinoma; is a uterine corpus cancer
